Mospd2
Mus musculus, miEAA, NPInter mature

microRNAs (10):
- mmu-miR-669f-3p
- mmu-miR-28a-3p
- mmu-miR-302c-3p
- mmu-miR-1960
- mmu-miR-547-3p
- mmu-miR-470-3p
- mmu-miR-1961
- mmu-miR-1904
- mmu-miR-410-3p
- mmu-miR-98-5p
